Organism: Homo sapiens
Source: miEAA, Cellular miRNAome Highly expressed mature

microRNAs (15):
- hsa-miR-126-3p
- hsa-miR-30a-5p
- hsa-miR-181a-5p
- hsa-let-7f-5p
- hsa-miR-191-5p
- hsa-miR-10b-5p
- hsa-miR-222-3p
- hsa-miR-22-3p
- hsa-let-7a-5p
- hsa-miR-100-5p
- hsa-miR-27a-3p
- hsa-miR-126-5p
- hsa-miR-26a-5p
- hsa-miR-21-5p
- hsa-miR-10a-5p

microRNA set: Highly expressed in Endothelial cell
